meiotic cytokinesis
Mus musculus, Gene Ontology annotations

A cell cycle process that results in the division of the cytoplasm of a cell after meiosis, resulting in the separation of the original cell into two daughter cells.

Identifier: GO:0033206
Synonyms: cytokinesis after meiosis
Parent terms: is a cytoskeleton-dependent cytokinesis; is a meiotic cell cycle process
Child terms with annotated genes: male meiosis cytokinesis (1); polar body extrusion after meiotic divisions (9)
Aspect: biological process
Evidence codes: IGI genetic interaction

Genes annotated directly (2):
- Actr3 (ARP3 actin-related protein 3): acts upstream of or within, IGI with Actr2 (occurs in oocyte) PMID:21494665
- Actr2 (actin related protein 2): acts upstream of or within, IGI with Actr3 (occurs in oocyte) PMID:21494665

Further genes annotated to more specific terms (10):
Washc5, Cenpv, Shcbp1l, Orc4, Fmn2, Washc1, Spire2, Spire1, Mei1, Plk1
